Organism: Homo sapiens
Source: Harmonizome dataset DISEASES Text-mining Gene-Disease Association Evidence Scores
Set type: disease
Association: gene-disease associations from automated text-mining of biomedical literature
Measurement: association by text-mining

Genes (66):
RUNX2, RUNX1, RUNX3, MSX2, DRC5, OAZ2, CBFB, FZR1, SP7, NFKBIE, CUL7, CEBPB, HOXC8, BMP2, NELL1, BGLAP, AXIN2, MSX1, OAZ1, IHH, ALPG, ALPP, ALPL, HDAC3, MAP3K7,
SHH, FIG4, MAPK11, DCLK1, PTCH2, LIG3, ANKH, SMAD6, TRPS1, ADAR, COL10A1, ACVR1, SMAD5, PAX9, SOX9, TOB1, LRP5, BMP4, GNAS, WDR20, DSPP, MAP2K3, ACAN, FGF10, HDAC4,
BMP6, SMAD4, FGFR3, VEGFB, PITX2, PTCH1, ZEB2, WNT3A, FGF1, ATF4, SPTA1, MIR146A, TWIST1, IKBKG, TCF3, KLF10

Gene list: cleidocranial dysplasia
An osteochondrodysplasia that has_material_basis_in mutations in the RUNX2 gene which results_in undeveloped or absent located_in clavicle along with delayed closing of fontanels in the located_in skull. (Human Disease Ontology, DOID_13994)
